# ZNF607 (zinc finger protein 607)

Organism: Homo sapiens
Source: ChEA3 tissue library, breast
Content: genes co-expressed with the factor in samples of this tissue

Co-expressed genes (299):
IFITM9P, CARS1P2, SAFB, ZFP30, SPRED3, HSD11B1L, RP11-589M2.1, MCRIP2P1, PPFIA1, PLEKHF1, MYEOV, AC016582.2, MAP4K1, RPL7P58, ZNF260, ZNF781, ZNF420, ANKRD46, SIPA1L3, ZNF354A, ZNF571, TTC3, CASP8AP2, ZNF569, PCNT,
RP4-673D20.6, RP11-496H1.1, QRICH2, CEP295, CDK3, RECQL4, ZNF239, SETDB1, POGK, TONSL, BMS1P22, ZNF146, CTD-2554C21.2, OR7E128P, EVPL, CTC-471F3.5, ZFP62, SYCP2, XPO5, PRP4K, GRHL2, EIF3K, FLAD1, ESRP1, CLEC4F,
ANKRD36, ANKRD27, RBM12B, TPR, NEMP1, RAVER2, DUXAP9, NSD1, CPAP, PHGDH, ZNF93, ESPL1, ZNF682, YES1, OBSCN, CDK11A, ARHGAP39, CAND1, TOPBP1, ZNF525, SASS6, CBX5, ASH1L, E2F5, NSUN7,
MSH2, TUBA5P, SUDS3, ZFP41, ZBTB5, ZNF77, ZSCAN32, TDRD5, TASOR2, STRBP, ZNF680, HLTF, TRIM60P18, MTMR1, ZNF664, AC112497.1, RP11-795F19.5, POLA1, MSH6, KDM5B, ZNF98, ZBTB41, ZNF730, GTF3C4, SMC1A,
PIK3R3, TMLHE, PSRC1, CKAP5, ZNF398, CNOT1, ZNF443, CENPF, CEP192, ADM5, ZNF292, DIP2B, ZNF623, ZNF691, CCNT1, RP11-141C7.3, PPM1H, ZNF736, WAPL, ZNF28, CCNJ, TDRKH, STOX1, CEP350, NBPF19,
ABCA11P, ZMYM4, ZNF507, HOOK1, TRAPPC10, TSLIG3C, POLE, PRR14L, ZNF251, RIF1, KNOP1P4, SPIN4, INTS8, TICRR, SELENOI, JADE3, HUWE1, PAXBP1, TTLL4, EFNA4, UBA2, PHIP, ZNF300, CCDC150P1, COPB2,
ZNF140, PANK3, RRP1B, RBAK, ZNF883, MEX3A, RP11-488L18.6, PATJ, MBOAT1, MAGI3, IQANK1, RP4-669P10.19, PDIK1L, SEMA5B, NDUFA9P1, CCT3, RP11-368J22.2, BRCC3, PIP5K1A, ZSCAN9, NBPF14, ZBTB6, NAT9, LANCL2, AARS2,
AC024937.6, ATAD2B, NUP205, TRIP11, GRIP1, PARGP1, BCLAF1, TADA1, XPOT, VPS45, DHX9, AC009120.3, ZNF518A, RP11-175B9.2, ARFGEF1, XPO1, ZNF875, SCYL2, AP1G1, ADAR, RB1CC1, TRPS1, DDB1, PPM1E, PRR5-ARHGAP8,
ZNF510, ZBTB39, MTFR1, TET1, RHPN2, ZNF84, KLHL23, ZNF318, CHD7, POLR3C, ZNF627, MTNAP1, FAM20B, DNAJC13, OVOL3, GTF3C2, PARG, CPSF6, TIMELESS, QSER1, SNRNP200, PRR22, C8orf33, PIK3R4, FANCI,
POLQ, ZNF254, MIER3, ZNF30, ZNF138, TMEM260, SAPCD1, ANKRD18EP, SYCN, NR2C2, LAPTM4B, CTPS2, SHTN1, YIF1B, ZMYM2, ZNF107, CMTM4, TXLNG, KTN1, AP1M2, KDM3B, MATR3, BNIP3P17, PPP6R3, TRMT1,
NUP85, KRT8P39, DHX15, RP11-1277A3.2, SIX4, AC026348.1, NUDT12, VN1R83P, BPTF, ATR, B4GALNT4, RP11-598P20.3, ANKRD36B, EPCAM, LARP4, MOV10, ZNF322, FUBP1, MSH5-SAPCD1, KMT5B, RAD54L, GLUD2, ANKRD26, ZNF354C, CTD-2554C21.1,
ANAPC7, FANCG, MCM3AP, CLPSL1, DNMT3B, RACGAP1, ZDHHC23, COG3, CCNT2, PURB, GTF2I, FIGNL1, ARHGAP8, TGS1, HNRNPU, CBS, U2SURP, EPRS1, SMARCC1, ZNF681, PLAC8L1, GOLPH3L, SUCO, FAM111B
